# central nucleus torus semicircularis

Organism: Danio rerio
Source: Alliance of Genome Resources curated wild-type expression
Aspect: zebrafish anatomy

Midbrain nucleus which is part of the torus semicircularis and is the target of ascending octavolateralis systems related to audition. From Neuroanatomy of the Zebrafish Brain.

Genes expressed here (14):
- bpifcl (BPI fold containing family C, like): (Juvenile:Days 45-89, RNA in situ) PMID:28801581; (Adult, RNA in situ) PMID:28801581
- cadm1a (cell adhesion molecule 1a): (Adult, RNA in situ) PMID:18095341
- cadm2a (cell adhesion molecule 2a): (Adult, RNA in situ) PMID:18095341
- cadm2b (cell adhesion molecule 2b): (Adult, RNA in situ) PMID:18095341
- cadm3 (cell adhesion molecule 3): (Adult, RNA in situ) PMID:18095341
- cadm4 (cell adhesion molecule 4): (Adult, RNA in situ) PMID:18095341
- dre-mir-221 (microRNA 221): (Adult, RNA in situ) PMID:17711588
- mir92b (microRNA 92b): (Adult, RNA in situ) PMID:17711588
- prl2 (prolactin 2): (Adult, RNA in situ) PMID:19584915
- septin3 (septin 3): (Adult, RNA in situ) PMID:28261064
- septin5a (septin 5a): (Adult, RNA in situ) PMID:28261064
- septin5b (septin 5b): (Adult, RNA in situ) PMID:28261064
- septin8a (septin 8a): (Adult, RNA in situ) PMID:28414113
- septin8b (septin 8b): (Adult, RNA in situ) PMID:28414113

Identifier: ZFA:0000826
Synonyms: central nucleus of semicircular torus; nucleus centralis tori semicircularis
Parent terms: is a midbrain nucleus; part of torus semicircularis
